microRNA set: GO0031462 cul2 ring ubiquitin ligase complex
Species: Homo sapiens
Database: miEAA, miRWalk GO mature

microRNAs (15):
hsa-miR-615-3p hsa-miR-335-5p hsa-miR-125a-5p hsa-miR-424-5p hsa-miR-100-5p hsa-miR-222-3p hsa-miR-484 hsa-miR-93-3p hsa-miR-19b-3p hsa-let-7b-5p hsa-miR-99a-5p hsa-miR-30c-5p hsa-miR-331-3p hsa-miR-92a-3p hsa-miR-4326
